# Epidermodysplasia verruciformis ORPHA:302

Organism: Homo sapiens
Source: Enrichr library Orphanet Augmented 2021
Set type: genes associated with a disease
Resource: http://www.orphadata.org/

Genes (104):
ARHGDIB, S1PR4, CD244, LTB, WAS, CORO1A, SELPLG, SLAMF7, ALOX5AP, STXBP2, ICAM3, CD52, IGFLR1, IL10RA, FGD3, ARHGAP30, GPSM3, LAPTM5, APOBR, PLEK, LCP1, ITGAL, CIB1, DENND1C, BATF,
LSP1, PSMB9, TRAF3IP3, NCF1, RASSF5, ISG20, SNX20, DOK2, DEF6, CYTH4, SELL, IL2RG, RIPK3, TRADD, PTPN6, CTSS, NKG7, CD3E, LGALS9, NCF4, TCIRG1, CST7, NCF1B, TMC6, BCL2A1,
PSD4, HSH2D, TBC1D10C, UNC13D, ARHGAP45, ARHGAP27, GIMAP2, TNFRSF14, IRF5, BIN2, FGR, B2M, DPEP2, NCF1C, CXCR3, PTPRCAP, FERMT3, CD69, DENND2D, HCLS1, ADAM8, HCST, RASAL3, MYO1G, ARHGAP4,
VNN2, DAPP1, CD300A, PARVG, CYTIP, JAML, IRF1, TAPBPL, ITGB7, PSMB10, CD53, CCDC88B, TAGAP, TMC8, SASH3, VAV1, FCMR, IL7, RAC2, SLAMF1, GMFG, P2RY10, GPR132, CD37, CYTH1,
TYMP, ITGB2, CD48, RNASET2
